Gene list: negative regulation of cytoskeleton organization
Species: Homo sapiens
Database: Harmonizome dataset GO Biological Process Annotations 2025
Description: Any process that stops, prevents, or reduces the frequency, rate or extent of the formation, arrangement of constituent parts, or disassembly of cytoskeletal structures. (Gene Ontology, GO_0051494)
Link: http://amigo.geneontology.org/amigo/term/GO:0051494
Set type: biological process
Association: gene-biological process associations from curated gene annotations
Measurement: association by literature curation

Genes (30):
- ARFGEF1 (ARF guanine nucleotide exchange factor 1)
- ARPIN-AP3S2 (ARPIN-AP3S2 readthrough)
- CAV3 (caveolin 3)
- CLASP1 (cytoplasmic linker associated protein 1)
- CORO1A (coronin 1A)
- CYRIB (CYFIP related Rac1 interactor B)
- FKBP4 (FKBP prolyl isomerase 4)
- HIP1R (huntingtin interacting protein 1 related)
- IQCJ-SCHIP1 (IQCJ-SCHIP1 readthrough)
- KANK1 (KN motif and ankyrin repeat domains 1)
- KANK3 (KN motif and ankyrin repeat domains 3)
- KANK4 (KN motif and ankyrin repeat domains 4)
- LIMA1 (LIM domain and actin binding 1)
- MYADM (myeloid associated differentiation marker)
- PFN1 (profilin 1)
- PFN2 (profilin 2)
- PIK3CA (phosphatidylinositol-4,5-bisphosphate 3-kinase catalytic subunit alpha)
- PLEKHH2 (pleckstrin homology, MyTH4 and FERM domain containing H2)
- PRKCD (protein kinase C delta)
- PRKN (parkin RBR E3 ubiquitin protein ligase)
- SHANK1 (SH3 and multiple ankyrin repeat domains 1)
- SHANK3 (SH3 and multiple ankyrin repeat domains 3)
- SLIT2 (slit guidance ligand 2)
- SMAD4 (SMAD family member 4)
- SSH1 (slingshot protein phosphatase 1)
- SSH2 (slingshot protein phosphatase 2)
- SSH3 (slingshot protein phosphatase 3)
- TMSB4X (thymosin beta 4 X-linked)
- TWF1 (twinfilin actin binding protein 1)
- TWF2 (twinfilin actin binding protein 2)
